Organism: Homo sapiens
Source: GTRD 20.06 (part 9 of 14)
Method: at least one ChIP-seq meta-cluster of the factor in the promoter, -1000 to +100 bp from the transcription start site

Bound genes, continued:
H2AC9P, H2ACP1, H2AJ, H2AL3, H2AX, H2AZ1, H2AZ2, H2AZ2-DT, H2AZP5, H2BC10, H2BC11, H2BC12, H2BC13, H2BC14, H2BC15, H2BC16P, H2BC17, H2BC18, H2BC20P, H2BC21, H2BC26, H2BC27P, H2BC2P, H2BC3, H2BC4,
H2BC5, H2BC6, H2BC7, H2BC8, H2BC9, H2BP3, H2BP5, H3-3A, H3-3B, H3-4, H3-5, H3C1, H3C10, H3C11, H3C12, H3C13, H3C4, H3C5P, H3C6, H3C7, H3C8, H3C9P, H3P1, H3P11, H3P17,
H3P18, H3P19, H3P20, H3P21, H3P25, H3P29, H3P3, H3P33, H3P36, H3P41, H3P42, H3P43, H3Y1, H4C1, H4C11, H4C12, H4C13, H4C16, H4C2, H4C3, H4C4, H4C5, H4C6, H4C8, H6PD,
HAAO, HABP2, HABP4, HACD1, HACD2, HACD3, HACD4, HACE1, HACL1, HACL2, HADH, HADHA, HADHB, HADHBP1, HAGH, HAGHL, HAGLR, HAL, HAMP, HAND2, HAND2-AS1, HAP1, HAPLN1, HAPLN2, HAPLN3,
HAPLN4, HAPSTR1, HAPSTR2, HAR1B, HARBI1, HARS1, HARS2, HAS1, HAS2, HAS2-AS1, HAS3, HASPIN, HAT1, HAUS1, HAUS2, HAUS3, HAUS4, HAUS5, HAUS5-DT, HAUS6, HAUS7, HAUS8, HAVCR1, HAVCR2, HAX1,
HBA1, HBAP1, HBB, HBD, HBEGF, HBM, HBP1, HBQ1, HBS1L, HBZ, HCAR1, HCAR2, HCAR3, HCCAT5, HCCS, HCCS-DT, HCFC1, HCFC1-AS1, HCFC1R1, HCFC2, HCG15, HCG18, HCG20, HCG25, HCG27,
HCG4P8, HCG9, HCK, HCLS1, HCN1, HCN2, HCN3, HCN4, HCP5, HCP5B, HCRTR1, HCST, HDAC1, HDAC10, HDAC11, HDAC11-AS1, HDAC2, HDAC3, HDAC4, HDAC4-AS1, HDAC5, HDAC6, HDAC7, HDAC8, HDAC9,
HDC, HDDC2, HDDC3, HDGF, HDGFL2, HDGFL3, HDHD2, HDHD3, HDHD5, HDHD5-AS1, HDIP1, HDLBP, HDX, HEATR1, HEATR3, HEATR4, HEATR5A, HEATR5A-DT, HEATR5B, HEATR6, HEATR9, HEBP1, HEBP2, HECA, HECTD1,
HECTD2, HECTD3, HECTD4, HECW1, HECW1-IT1, HECW2, HECW2-AS1, HEG1, HEIH, HELB, HELLS, HELQ, HELT, HELZ, HELZ2, HEMGN, HEMK1, HEMK2, HENMT1, HEPACAM, HEPH, HEPHL1, HERC1, HERC2, HERC2P2,
HERC2P3, HERC3, HERC4, HERC5, HERC6, HERPUD1, HERPUD2, HERPUD2-AS1, HES1, HES2, HES4, HES5, HES6, HES7, HESX1, HEXA, HEXA-AS1, HEXB, HEXD, HEXIM1, HEXIM2, HEXIM2-AS2, HEY1, HEY2, HEY2-AS1,
HEYL, HFE, HFM1, HGD, HGF, HGFAC, HGH1, HGS, HGSNAT, HHAT, HHATL, HHATL-AS1, HHEX, HHIP, HHIP-AS1, HHIPL1, HHIPL2, HHLA2, HIBADH, HIBCH, HIC1, HIC2, HID1, HIF1A, HIF1A-AS3,
HIF1AN, HIF3A, HIGD1A, HIGD1AP13, HIGD1B, HIGD2A, HIGD2B, HIKESHI, HILPDA, HILPDA-AS1, HINFP, HINT1, HINT2, HINT3, HIP1, HIP1R, HIPK1, HIPK1-AS1, HIPK2, HIPK3, HIPK4, HIRA, HIRIP3, HISLA, HIST1H3B,
HIST1H3C, HIST2H2AA3, HIST2H2AA4, HIVEP1, HIVEP2, HIVEP3, HJURP, HJV, HK1, HK2, HK2-DT, HK3, HKDC1, HLA-A, HLA-B, HLA-C, HLA-DMA, HLA-DMB, HLA-DOA, HLA-DOB, HLA-DPA1, HLA-DPB1, HLA-DPB2, HLA-DQA1, HLA-DQB1,
HLA-DQB2, HLA-DRA, HLA-DRB1, HLA-DRB5, HLA-DRB6, HLA-E, HLA-F, HLA-F-AS1, HLA-H, HLA-J, HLA-K, HLA-L, HLA-V, HLCS, HLCS-AS1, HLF, HLMR1, HLTF, HLTF-AS1, HLX, HLX-AS1, HM13, HM13-AS1, HM13-IT1, HMBOX1,
HMBS, HMCES, HMCN1, HMCN2, HMG20A, HMG20B, HMGA1, HMGA2, HMGA2-AS1, HMGB1, HMGB1P34, HMGB1P50, HMGB1P7, HMGB2, HMGB3, HMGB3P18, HMGB3P22, HMGB3P27, HMGB3P4, HMGB3P6, HMGB4, HMGCL, HMGCLL1, HMGCR, HMGCS1,
HMGN1, HMGN1P12, HMGN1P15, HMGN1P17, HMGN1P32, HMGN1P33, HMGN1P5, HMGN1P9, HMGN2, HMGN2P22, HMGN3, HMGN3-AS1, HMGN4, HMGN5, HMGXB3, HMGXB4, HMHB1, HMMR, HMOX1, HMOX2, HMSD, HMX1, HMX2, HMX3, HNF1A,
HNF1A-AS1, HNF1B, HNF4A, HNF4A-AS1, HNF4G, HNMT, HNRNPA0, HNRNPA1, HNRNPA1P23, HNRNPA1P45, HNRNPA1P49, HNRNPA2B1, HNRNPA3, HNRNPA3P11, HNRNPA3P12, HNRNPA3P16, HNRNPA3P17, HNRNPA3P2, HNRNPA3P8, HNRNPA3P9, HNRNPAB, HNRNPC, HNRNPCP9, HNRNPD, HNRNPDL,
HNRNPF, HNRNPH1, HNRNPH2, HNRNPH3, HNRNPK, HNRNPKP3, HNRNPKP4, HNRNPL, HNRNPLL, HNRNPM, HNRNPMP2, HNRNPR, HNRNPU, HNRNPUL1, HNRNPUL2, HNRNPUL2-BSCL2, HOATZ, HOGA1, HOMER1, HOMER2, HOMER3, HOMEZ, HOOK1, HOOK2, HOOK3,
HOPX, HORMAD1, HORMAD2, HORMAD2-AS1, HOTAIR, HOTAIRM1, HOXA-AS3, HOXA1, HOXA10, HOXA10-AS, HOXA10-HOXA9, HOXA11, HOXA11-AS, HOXA13, HOXA2, HOXA3, HOXA4, HOXA5, HOXA6, HOXA7, HOXA9, HOXB-AS1, HOXB-AS3, HOXB-AS4, HOXB1,
HOXB2, HOXB3, HOXB4, HOXB5, HOXB6, HOXB7, HOXB8, HOXB9, HOXC-AS1, HOXC-AS2, HOXC10, HOXC13-AS, HOXC4, HOXC5, HOXC6, HOXC8, HOXC9, HOXD1, HOXD10, HOXD11, HOXD12, HOXD13, HOXD3, HOXD4, HOXD8,
HOXD9, HP, HP1BP3, HPCA, HPCAL1, HPCAL4, HPD, HPDL, HPF1, HPGD, HPGDS, HPN, HPN-AS1, HPRT1, HPS1, HPS3, HPS4, HPS5, HPS6, HPSE, HPSE2, HPX, HPYR1, HR, HRAS,
HRC, HRCT1, HRG, HRH1, HRH2, HRH3, HRH4, HRK, HROB, HS1BP3, HS2ST1, HS3ST1, HS3ST2, HS3ST3A1, HS3ST3B1, HS3ST4, HS3ST5, HS3ST6, HS6ST1, HS6ST2, HS6ST3, hsa-mir-423, HSBP1, HSBP1L1, HSCB,
HSD11B1, HSD11B1-AS1, HSD11B1L, HSD11B2, HSD17B1, HSD17B1-AS1, HSD17B10, HSD17B11, HSD17B12, HSD17B14, HSD17B1P1, HSD17B2, HSD17B3, HSD17B3-AS1, HSD17B4, HSD17B6, HSD17B7, HSD17B7P2, HSD17B8, HSD3B7, HSD52, HSDL1, HSDL2, HSF1, HSF2,
HSF2BP, HSF4, HSF5, HSH2D, HSP90AA1, HSP90AB1, HSP90AB2P, HSP90AB3P, HSP90B1, HSP90B2P, HSPA12A, HSPA12A-AS1, HSPA12B, HSPA13, HSPA14, HSPA1A, HSPA1B, HSPA1L, HSPA2, HSPA2-AS1, HSPA4, HSPA4L, HSPA5, HSPA5-DT, HSPA6,
HSPA7, HSPA8, HSPA8P15, HSPA8P4, HSPA9, HSPB1, HSPB2, HSPB2-C11orf52, HSPB6, HSPB7, HSPB8, HSPB9, HSPBAP1, HSPBP1, HSPD1, HSPE1, HSPE1-MOB4, HSPE1P19, HSPE1P22, HSPE1P27, HSPE1P28, HSPG2, HSPH1, HTATIP2, HTATSF1,
HTD2, HTR1A, HTR1B, HTR1E, HTR2A, HTR2B, HTR2C, HTR3A, HTR3B, HTR3C, HTR3D, HTR3E, HTR3E-AS1, HTR4, HTR5A, HTR5BP, HTR6, HTR7, HTR7P1, HTRA1, HTRA2, HTRA3, HTRA4, HTT, HTT-AS,
HUNK, HUS1, HUS1B, HUWE1, HVCN1, HYAL1, HYAL2, HYAL3, HYCC1, HYCC2, HYDIN, HYI, HYI-AS1, HYKK, HYLS1, HYMAI, HYOU1, HYOU1-AS1, HYPK, IAH1, IAPP, IARS1, IARS2, IBA57, IBA57-DT,
IBTK, ICA1, ICA1L, ICAM1, ICAM2, ICAM3, ICAM4, ICAM4-AS1, ICAM5, ICE1, ICE2, ICMT, ICMT-DT, ICOS, ID1, ID2, ID2-AS1, ID3, ID4, IDE, IDH1, IDH1-AS1, IDH2, IDH3A, IDH3B,
IDH3G, IDI1, IDNK, IDO1, IDO2, IDS, IDUA, IER2, IER3, IER3IP1, IER5, IER5L, IFFO1, IFFO2, IFI16, IFI27, IFI27L1, IFI27L2, IFI30, IFI35, IFI44, IFI44L, IFI6, IFIH1, IFIT1,
IFIT2, IFIT3, IFIT5, IFITM1, IFITM10, IFITM2, IFITM3, IFITM3P2, IFITM5, IFITM9P, IFNA2, IFNAR1, IFNAR2, IFNAR2-IL10RB, IFNB1, IFNG-AS1, IFNGR1, IFNGR2, IFNL3, IFNL4, IFNL4P1, IFNLR1, IFNNP, IFNWP19, IFRD1,
IFRD2, IFT122, IFT140, IFT172, IFT20, IFT22, IFT25, IFT27, IFT38, IFT43, IFT46, IFT52, IFT54, IFT56, IFT57, IFT70A, IFT70B, IFT74, IFT74-AS1, IFT80, IFT81, IFT88, IFTAP, IGBP1, IGBP1C,
IGDCC3, IGDCC4, IGF1, IGF1R, IGF2, IGF2BP1, IGF2BP2, IGF2BP2-AS1, IGF2BP3, IGF2R, IGFBP1, IGFBP2, IGFBP3, IGFBP4, IGFBP5, IGFBP6, IGFBP7, IGFBP7-AS1, IGFBPL1, IGFL2-AS1, IGFL3, IGFL4, IGFLR1, IGFN1, IGHA2,
IGHD, IGHD1-1, IGHD1-14, IGHD1-20, IGHD1-26, IGHD2-15, IGHD2-2, IGHD2-21, IGHD2-8, IGHD3-10, IGHD3-16, IGHD3-22, IGHD3-9, IGHD4-11, IGHD4-17, IGHD4-23, IGHD4-4, IGHD5-24, IGHD6-13, IGHD6-19, IGHD6-25, IGHD6-6, IGHD7-27, IGHE, IGHG1,
IGHG3, IGHJ1, IGHJ1P, IGHJ2, IGHJ2P, IGHJ3, IGHJ3P, IGHJ4, IGHJ5, IGHJ6, IGHMBP2, IGHV1-12, IGHV1-18, IGHV1-2, IGHV1-24, IGHV1-3, IGHV1-45, IGHV1-58, IGHV1-67, IGHV1-69D, IGHV2-26, IGHV2-5, IGHV2-70, IGHV3-11, IGHV3-13,
IGHV3-16, IGHV3-19, IGHV3-25, IGHV3-30-2, IGHV3-38, IGHV3-52, IGHV3-57, IGHV3-6, IGHV3-60, IGHV3-63, IGHV3-64, IGHV3-64D, IGHV3-65, IGHV3-66, IGHV3-69-1, IGHV3-7, IGHV3-71, IGHV3-74, IGHV3-76, IGHV3-79, IGHV4-30-2, IGHV4-34, IGHV4-39, IGHV4-4, IGHV4-59,
IGHV5-78, IGHV6-1, IGHV7-27, IGHV7-34-1, IGHV7-4-1, IGHV7-81, IGHVII-15-1, IGHVII-28-1, IGHVII-30-1, IGHVII-43-1, IGHVII-44-2, IGHVII-51-2, IGHVII-60-1, IGHVIII-25-1, IGHVIII-38-1, IGHVIII-5-1, IGHVIII-5-2, IGHVIII-67-2, IGHVIII-82, IGKC, IGKV1-27, IGKV1D-43, IGKV1D-8, IGKV2-30, IGKV2D-30,
IGKV2D-40, IGKV3-20, IGKV3D-20, IGKV4-1, IGKV6D-41, IGLC1, IGLC3, IGLC4, IGLC5, IGLC6, IGLJ4, IGLJ5, IGLJ7, IGLL1, IGLL5, IGLV1-36, IGLV1-40, IGLV1-44, IGLV1-47, IGLV1-51, IGLV10-54, IGLV11-55, IGLV2-11, IGLV2-14, IGLV2-23,
IGLV2-28, IGLV2-33, IGLV2-8, IGLV3-10, IGLV3-12, IGLV3-15, IGLV3-16, IGLV3-17, IGLV3-19, IGLV3-21, IGLV3-22, IGLV3-25, IGLV3-27, IGLV3-32, IGLV3-6, IGLV3-7, IGLV3-9, IGLV4-60, IGLV4-69, IGLV5-37, IGLV5-45, IGLV5-48, IGLV6-57, IGLV7-43, IGLV7-46,
IGLV8-61, IGLV9-49, IGLVI-42, IGLVI-68, IGLVI-70, IGLVIV-65, IGLVV-58, IGLVV-66, IGLVVII-41-1, IGSF1, IGSF10, IGSF11, IGSF11-AS1, IGSF21, IGSF22, IGSF23, IGSF3, IGSF6, IGSF8, IGSF9, IGSF9B, IHH, IHO1, IK, IKBIP,
IKBKB, IKBKB-DT, IKBKE, IKBKG, IKZF1, IKZF2, IKZF3, IKZF4, IKZF5, IL10, IL10RA, IL10RB, IL11, IL11RA, IL12A, IL12A-AS1, IL12B, IL12RB1, IL12RB2, IL13, IL13RA1, IL13RA2, IL15, IL15RA, IL16,
IL17B, IL17C, IL17D, IL17RA, IL17RB, IL17RC, IL17RD, IL17RE, IL17REL, IL18, IL18BP, IL18R1, IL18RAP, IL19, IL1A, IL1B, IL1R1, IL1R2, IL1RAP, IL1RN, IL2, IL20, IL20RA, IL20RB, IL21R,
IL22RA1, IL23A, IL23R, IL27, IL27RA, IL2RA, IL2RB, IL2RG, IL3, IL31RA, IL32, IL33R, IL34, IL36A, IL36B, IL36G, IL36R, IL36RN, IL37, IL38, IL3RA, IL4, IL40, IL4I1, IL4R,
IL5, IL5RA, IL6, IL6-AS1, IL6R, IL6R-AS1, IL6RP1, IL6ST, IL6ST-DT, IL7, IL7R, IL9, IL9R, IL9RP4, IL9RP5, ILDR1, ILDR2, ILF2, ILF3, ILF3-DT, ILK, ILKAP, ILRUN, ILRUN-AS1, IMMP1L,
IMMP2L, IMMT, IMP3, IMP4, IMPA1, IMPA2, IMPACT, IMPDH1, IMPDH1P10, IMPDH2, IMPG1, INA, INAFM1, INAFM2, INAVA, INCA1, INCENP, INF2, ING1, ING2, ING2-DT, ING3, ING4, ING5, INGX,
INHA, INHBA, INHBB, INHBC, INHBE, INIP, INKA1, INKA2, INKA2-AS1, INMT, INMT-MINDY4, INO80, INO80B, INO80B-WBP1, INO80C, INO80D, INO80E, INPP1, INPP4A, INPP4B, INPP5A, INPP5B, INPP5D, INPP5E, INPP5F,
INPP5J, INPP5K, INPPL1, INS, INS-IGF2, INSC, INSIG1, INSIG1-DT, INSIG2, INSL5, INSL6, INSM1, INSM2, INSR, INSRR, INSYN1, INSYN2B, INTS1, INTS10, INTS11, INTS12, INTS13, INTS14, INTS15, INTS2,
INTS3, INTS4, INTS4P1, INTS5, INTS6, INTS6-AS1, INTS6L, INTS6L-AS1, INTS6P1, INTS7, INTS8, INTS9, INTU, INVS, IP6K1, IP6K2, IP6K3, IPCEF1, IPMK, IPO11, IPO13, IPO4, IPO5, IPO7, IPO8,
IPO9, IPO9-AS1, IPPK, IQANK1, IQCB1, IQCC, IQCE, IQCF2, IQCF3, IQCH, IQCH-AS1, IQCK, IQCK-AS1, IQCN, IQGAP1, IQGAP2, IQGAP2-AS1, IQGAP3, IQSEC1, IQSEC2, IQSEC3, IQSEC3-AS3, IQSEC3P2, IQSEC3P3, IQUB,
IRAG1, IRAG1-AS1, IRAG2, IRAK1, IRAK1BP1, IRAK2, IRAK3, IRAK4, IREB2, IRF1, IRF2, IRF2-DT, IRF2BP1, IRF2BP2, IRF2BPL, IRF3, IRF4, IRF5, IRF5P1, IRF6, IRF7, IRF8, IRF9, IRGM, IRGQ,
IRS1, IRS2, IRS4, IRX1, IRX2, IRX3, IRX4, IRX4-DT, IRX5, IRX6, ISCA1, ISCA2, ISCU, ISCUP1, ISG15, ISG20, ISG20L2, ISL1, ISL1-DT, ISL2, ISLR, ISLR2, ISLR2-AS1, ISM1, ISM2,
ISOC1, ISOC2, IST1, ISX, ISY1, ISY1-RAB43, ISYNA1, ISYNA1P1, ITCH, ITFG1, ITFG2, ITFG2-AS1, ITGA1, ITGA10, ITGA11, ITGA2, ITGA2B, ITGA3, ITGA4, ITGA5, ITGA6, ITGA7, ITGA8, ITGA9, ITGA9-AS1,
ITGAD, ITGAE, ITGAL, ITGAM, ITGAV, ITGAX, ITGB1, ITGB1-DT, ITGB1BP1, ITGB1BP2, ITGB2, ITGB2-AS1, ITGB3, ITGB3BP, ITGB4, ITGB5, ITGB6, ITGB7, ITGB8, ITGB8-AS1, ITGBL1, ITIH1, ITIH2, ITIH3, ITIH4,
ITIH4-AS1, ITIH5, ITK, ITLN1, ITLN2, ITM2A, ITM2B, ITM2BP1, ITM2C, ITPA, ITPK1, ITPK1-AS1, ITPKA, ITPKB, ITPKB-IT1, ITPKC, ITPR1, ITPR1-DT, ITPR2, ITPR3, ITPRID1, ITPRID2, ITPRIP, ITPRIPL1, ITPRIPL2,
ITSN1, ITSN2, IVD, IVL, IVNS1ABP, IWS1, IZUMO1, IZUMO2, IZUMO4, JADE1, JADE2, JADE3, JAG1, JAG2, JAGN1, JAK1, JAK2, JAK3, JAKMIP1, JAKMIP1-DT, JAKMIP2, JAKMIP3, JAM2, JAM3, JAML,
JARID2, JARID2-AS1, JAZF1, JCAD, JCHAIN, JDP2, JHY, JKAMP, JMJD1C, JMJD1C-AS1, JMJD4, JMJD6, JMJD7, JMJD7-PLA2G4B, JMJD8, JMY, JOSD1, JOSD2, JPH1, JPH2, JPH3, JPH4, JPT1, JPT2, JPX,
JRK, JRKL, JSRP1, JTB, JTB-DT, JUN, JUNB, JUND, JUP, KALRN, KANK1, KANK1-AS1, KANK2, KANK3, KANK4, KANSL1, KANSL1-AS1, KANSL1L, KANSL2, KANSL3, KANTR, KARS1, KARS1P2, KASH5, KAT14,
KAT2A, KAT2B, KAT5, KAT6A, KAT6B, KAT7, KAT8, KATNA1, KATNAL1, KATNAL2, KATNB1, KATNBL1, KATNIP, KAZALD1, KAZALD1-DT, KAZN, KBTBD11, KBTBD11-AS1, KBTBD11-OT1, KBTBD12, KBTBD13, KBTBD2, KBTBD3, KBTBD4, KBTBD6,
KBTBD6-DT, KBTBD7, KBTBD8, KC877392.1, KCMF1, KCNA1, KCNA10, KCNA2, KCNA3, KCNA4, KCNA5, KCNA6-AS1, KCNAB1, KCNAB2, KCNAB3, KCNB1, KCNB2, KCNC1, KCNC2, KCNC3, KCNC4, KCNC4-DT, KCND1, KCND2, KCND3,
KCND3-IT1, KCNE1, KCNE2, KCNE3, KCNE4, KCNF1, KCNG1, KCNG2, KCNG3, KCNG4, KCNH1, KCNH2, KCNH3, KCNH4, KCNH5, KCNH6, KCNH7, KCNH8, KCNIP1, KCNIP1-AS1, KCNIP1-OT1, KCNIP2, KCNIP2-AS1, KCNIP3, KCNIP4,
KCNJ1, KCNJ10, KCNJ11, KCNJ12, KCNJ13, KCNJ14, KCNJ15, KCNJ16, KCNJ2, KCNJ2-AS1, KCNJ3, KCNJ4, KCNJ5, KCNJ5-AS1, KCNJ6, KCNJ8, KCNJ9, KCNK1, KCNK10, KCNK12, KCNK13, KCNK15, KCNK16, KCNK17, KCNK18,
KCNK2, KCNK3, KCNK4, KCNK4-CATSPERZ, KCNK5, KCNK6, KCNK7, KCNK9, KCNMA1, KCNMA1-AS1, KCNMA1-AS2, KCNMB1, KCNMB2, KCNMB3, KCNMB4, KCNN1, KCNN2, KCNN3, KCNN4, KCNQ1, KCNQ1-AS1, KCNQ1DN, KCNQ1OT1, KCNQ2, KCNQ3,
KCNQ4, KCNQ5, KCNS1, KCNS2, KCNS3, KCNT1, KCNT2, KCNV1, KCNV2, KCP, KCTD1, KCTD10, KCTD11, KCTD12, KCTD13, KCTD14, KCTD15, KCTD16, KCTD17, KCTD18, KCTD19, KCTD2, KCTD20, KCTD21, KCTD21-AS1,
KCTD3, KCTD4, KCTD5, KCTD6, KCTD7, KCTD8, KCTD9, KDELR1, KDELR2, KDELR3, KDF1, KDM1A, KDM1B, KDM2A, KDM2B, KDM3A, KDM3B, KDM4A, KDM4B, KDM4C, KDM4D, KDM5A, KDM5B, KDM5C, KDM5D,
KDM6A, KDM6B, KDM7A, KDM7A-DT, KDM8, KDR, KDSR, KDSR-DT, KEAP1, KEL, KF456478.1, KGD4, KHDC1, KHDC1-AS1, KHDC4, KHDRBS1, KHDRBS2, KHDRBS3, KHK, KHNYN, KHSRP, KHSRPP1, KIAA0040, KIAA0087, KIAA0232,
KIAA0319, KIAA0319L, KIAA0408, KIAA0513, KIAA0586, KIAA0753, KIAA0825, KIAA0930, KIAA1143, KIAA1191, KIAA1191P2, KIAA1210, KIAA1217, KIAA1328, KIAA1328P1, KIAA1549, KIAA1586, KIAA1614, KIAA1614-AS1, KIAA1671, KIAA1671-AS1, KIAA1755, KIAA1958, KIAA2012, KIAA2012-AS1,
KIAA2013, KIAA2013P1, KICS2, KIDINS220, KIF11, KIF12, KIF13A, KIF13B, KIF14, KIF15, KIF16B, KIF17, KIF18A, KIF18B, KIF19, KIF1A, KIF1B, KIF1C, KIF20A, KIF20B, KIF21A, KIF21B, KIF22, KIF23, KIF23-AS1,
KIF25, KIF26A, KIF26B, KIF26B-AS1, KIF27, KIF2A, KIF2B, KIF2C, KIF3A, KIF3B, KIF3C, KIF4A, KIF4B, KIF5A, KIF5B, KIF5C, KIF6, KIF7, KIF9, KIFAP3, KIFBP, KIFC1, KIFC2, KIFC3, KILH,
KIN, KIR2DL4, KIR3DL2, KIR3DL3, KIR3DP1, KIR3DX1, KIRREL1, KIRREL2, KIRREL3, KIRREL3-AS3, KISS1, KISS1R, KIT, KITLG, KIZ, KIZ-AS1, KL, KLC1, KLC2, KLC3, KLC4, KLF1, KLF10, KLF11, KLF13,
KLF14, KLF15, KLF16, KLF17P2, KLF2, KLF2-DT, KLF2P2, KLF3, KLF4, KLF4P1, KLF5, KLF6, KLF7, KLF8, KLF9, KLHDC1, KLHDC10, KLHDC2, KLHDC3, KLHDC4, KLHDC7A, KLHDC7B, KLHDC8A, KLHDC8B, KLHDC9,
KLHL10, KLHL11, KLHL12, KLHL13, KLHL14, KLHL17, KLHL18, KLHL2, KLHL20, KLHL21, KLHL22, KLHL24, KLHL25, KLHL26, KLHL27, KLHL28, KLHL29, KLHL3, KLHL31, KLHL32, KLHL33, KLHL34, KLHL35, KLHL36, KLHL4,
KLHL42, KLHL5, KLHL6, KLHL6-AS1, KLHL7, KLHL8, KLHL9, KLK1, KLK10, KLK11, KLK13, KLK14, KLK2, KLK3, KLK4, KLK5, KLK6, KLK7, KLK8, KLK9, KLKB1, KLKP1, KLLN, KLRC1, KLRC2,
KLRC3, KLRC4, KLRD1, KLRF2, KLRG1, KLRG2, KLRK1, KLRK1-AS1, KMO, KMT2A, KMT2B, KMT2C, KMT2D, KMT2E, KMT5A, KMT5AP2, KMT5AP3, KMT5B, KMT5C, KNCN, KNDC1, KNG1, KNL1, KNOP1, KNSTRN,
KNTC1, KPNA1, KPNA2, KPNA2P1, KPNA3, KPNA4, KPNA4P1, KPNA5, KPNA6, KPNA7, KPNB1, KPNB1-DT, KPRP, KPTN, KRABD1, KRABD2, KRABD3, KRABD4, KRABD5, KRAS, KRCC1, KREMEN1, KREMEN2, KRI1, KRIT1,
KRR1, KRT1, KRT10, KRT10-AS1, KRT12, KRT13, KRT14, KRT15, KRT16, KRT16P6, KRT17, KRT17P6, KRT18, KRT18P12, KRT18P14, KRT18P16, KRT18P17, KRT18P18, KRT18P20, KRT18P21, KRT18P23, KRT18P24, KRT18P25, KRT18P27, KRT18P3,
KRT18P31, KRT18P32, KRT18P36, KRT18P37, KRT18P4, KRT18P41, KRT18P5, KRT18P53, KRT18P55, KRT18P56, KRT18P58, KRT18P60, KRT18P7, KRT18P9, KRT19P2, KRT19P3, KRT2, KRT20, KRT222, KRT223P, KRT23, KRT24, KRT26, KRT32, KRT33A,
KRT36, KRT37, KRT40, KRT42P, KRT5, KRT7, KRT7-AS, KRT72, KRT73, KRT73-AS1, KRT76, KRT77, KRT78, KRT79, KRT8, KRT80, KRT81, KRT85, KRT86, KRT87P, KRT89P, KRT8P12, KRT8P14, KRT8P15, KRT8P18,
KRT8P19, KRT8P20, KRT8P22, KRT8P28, KRT8P31, KRT8P33, KRT8P35, KRT8P36, KRT8P44, KRT8P50, KRT8P52, KRT8P7, KRT8P9, KRT9, KRTAP1-5, KRTAP10-10, KRTAP10-11, KRTAP10-12, KRTAP10-2, KRTAP10-3, KRTAP10-4, KRTAP10-5, KRTAP10-6, KRTAP10-8, KRTAP10-9,
KRTAP12-1, KRTAP12-2, KRTAP12-3, KRTAP12-4, KRTAP12-5P, KRTAP13-1, KRTAP13-2, KRTAP13-4, KRTAP16-1, KRTAP17-1, KRTAP19-4, KRTAP19-5, KRTAP2-1, KRTAP2-3, KRTAP2-4, KRTAP2-5P, KRTAP20-1, KRTAP20-4, KRTAP29-1, KRTAP3-1, KRTAP3-2, KRTAP4-12, KRTAP4-4, KRTAP4-6, KRTAP5-10,
KRTAP5-11, KRTAP5-14P, KRTAP5-5, KRTAP5-7, KRTAP5-8, KRTAP5-AS1, KRTAP6-1, KRTAP6-3, KRTAP9-1, KRTAP9-6, KRTCAP2, KRTCAP3, KRTDAP, KSR1, KSR2, KTI12, KTN1, KTN1-AS1, KU-MEL-3, KXD1, KY, KYAT1, KYAT3, KYNU, L1CAM,
L1CAM-AS1, L2HGDH, L34079.2, L3HYPDH, L3MBTL1, L3MBTL2, L3MBTL3, L3MBTL4, L3MBTL4-AS1, LACC1, LACRT, LACTB, LACTB2, LACTB2-AS1, LACTBL1, LAD1, LAG3, LAGE3, LAIR1, LAIR2, LAMA1, LAMA2, LAMA3, LAMA4, LAMA5,
LAMA5-AS1, LAMB1, LAMB2, LAMB3, LAMB4, LAMC1, LAMC2, LAMC3, LAMP1, LAMP2, LAMP3, LAMP5-AS1, LAMTOR1, LAMTOR2, LAMTOR3, LAMTOR4, LAMTOR5, LAMTOR5-AS1, LANCL1, LANCL2, LANCL3, LAP3, LAP3P2, LAPTM4A, LAPTM4B,
LAPTM5, LARGE-AS1, LARGE1, LARGE1-AS1, LARGE2, LARP1, LARP1B, LARP1BP1, LARP1BP2, LARP4, LARP4B, LARP4B-DT, LARP6, LARP7, LARP7P1, LARS1, LARS2, LAS1L, LASP1, LASP1NB, LAT, LAT2, LATS1, LATS2, LAX1,
LAYN, LBH, LBHD1, LBHD2, LBR, LBX1, LBX1-AS1, LBX2, LBX2-AS1, LCA5, LCA5L, LCAT, LCDR, LCE1F, LCE2A, LCE3A, LCE3B, LCE3C, LCE4A, LCEP4, LCIIAR, LCK, LCLAT1, LCMT1, LCMT1-AS1,
LCMT1-AS2, LCMT2, LCN10, LCN12, LCN15, LCN2, LCN6, LCN8, LCN9, LCNL1, LCOR, LCORL, LCP1, LCP2, LCT, LCT-AS1, LCTL, LDAF1, LDAH, LDB1, LDB2, LDB3, LDC1P, LDHA, LDHAL6A,
LDHB, LDHBP1, LDHC, LDHD, LDLR, LDLRAD1, LDLRAD2, LDLRAD3, LDLRAD4, LDLRAD4-AS1, LDLRAD4-AS3, LDLRAP1, LDOC1, LECT2, LEF1, LEF1-AS1, LEFTY1, LEFTY2, LEKR1, LEMD1, LEMD1-DT, LEMD2, LEMD3, LENEP, LENG1,
LENG8, LENG8-AS1, LENG9, LEO1, LEP, LEPR, LEPROT, LEPROTL1, LERFS, LETM1, LETM2, LETMD1, LETR1, LFNG, LGALS1, LGALS12, LGALS2, LGALS3, LGALS3BP, LGALS4, LGALS8, LGALS8-AS1, LGALS9, LGALS9C, LGALSL,
LGI1, LGI2, LGI3, LGI4, LGMN, LGR4, LGR4-AS1, LGR5, LGR6, LHB, LHCGR, LHFPL1, LHFPL2, LHFPL3, LHFPL3-AS1, LHFPL4, LHFPL5, LHFPL6, LHFPL7, LHPP, LHX1, LHX1-DT, LHX2, LHX2-AS1, LHX3,
LHX4, LHX5, LHX6, LHX8, LHX9, LIAS, LIAT1, LIF, LIF-AS1, LIF-AS2, LIFR, LIFR-AS1, LIG1, LIG3, LIG4, LILRA1, LILRA2, LILRA4, LILRA5, LILRB1, LILRB2, LILRB3, LILRB4, LILRB5, LILRP2,
LIM2, LIMA1, LIMCH1, LIMD1, LIMD2, LIME1, LIMK1, LIMK2, LIMS1, LIMS1-AS1, LIMS2, LIN28A, LIN28B, LIN28B-AS1, LIN37, LIN52, LIN54, LIN7A, LIN7B, LIN7C, LIN9, LINC-PINT, LINC00028, LINC00051, LINC00106,
LINC00112, LINC00113, LINC00114, LINC00158, LINC00160, LINC00163, LINC00165, LINC00173, LINC00189, LINC00200, LINC00208, LINC00229, LINC00237, LINC00240, LINC00242, LINC00243, LINC00244, LINC00254, LINC00261, LINC00278, LINC00283, LINC00293, LINC00297, LINC00301, LINC00303,
LINC00304, LINC00308, LINC00309, LINC00310, LINC00311, LINC00323, LINC00324, LINC00326, LINC00327, LINC00334, LINC00336, LINC00339, LINC00343, LINC00347, LINC00351, LINC00354, LINC00355, LINC00365, LINC00373, LINC00385, LINC00391, LINC00393, LINC00408, LINC00426, LINC00427,
LINC00448, LINC00454, LINC00460, LINC00462, LINC00463, LINC00466, LINC00467, LINC00469, LINC00471, LINC00472, LINC00473, LINC00477, LINC00479, LINC00484, LINC00485, LINC00487, LINC00488, LINC00494, LINC00499, LINC00501, LINC00504, LINC00506, LINC00507, LINC00515, LINC00520,
LINC00523, LINC00528, LINC00533, LINC00536, LINC00538, LINC00539, LINC00540, LINC00543, LINC00552, LINC00554, LINC00560, LINC00562, LINC00564, LINC00567, LINC00570, LINC00571, LINC00574, LINC00578, LINC00587, LINC00589, LINC00592, LINC00602, LINC00604, LINC00605, LINC00606,
LINC00607, LINC00609, LINC00612, LINC00616, LINC00619, LINC00620, LINC00629, LINC00632, LINC00635, LINC00639, LINC00640, LINC00641, LINC00642, LINC00652, LINC00654, LINC00656, LINC00658, LINC00661, LINC00662, LINC00664, LINC00665, LINC00667, LINC00668, LINC00671, LINC00680,
LINC00682, LINC00685, LINC00687, LINC00689, LINC00690, LINC00692, LINC00706, LINC00707, LINC00708, LINC00710, LINC00838, LINC00839, LINC00841, LINC00845, LINC00846, LINC00847, LINC00853, LINC00856, LINC00857, LINC00861, LINC00862, LINC00863, LINC00868, LINC00869, LINC00871,
LINC00877, LINC00879, LINC00881, LINC00885, LINC00886, LINC00892, LINC00896, LINC00898, LINC00904, LINC00908, LINC00910, LINC00921, LINC00922, LINC00926, LINC00928, LINC00933, LINC00937, LINC00939, LINC00940, LINC00941, LINC00942, LINC00943, LINC00945, LINC00951, LINC00954,
LINC00957, LINC00958, LINC00960, LINC00964, LINC00967, LINC00968, LINC00970, LINC00973, LINC00989, LINC00996, LINC01003, LINC01007, LINC01010, LINC01011, LINC01012, LINC01013, LINC01016, LINC01018, LINC01029, LINC01038, LINC01043, LINC01044, LINC01056, LINC01072, LINC01082,
LINC01087, LINC01089, LINC01091, LINC01093, LINC01095, LINC01097, LINC01098, LINC01101, LINC01102, LINC01104, LINC01107, LINC01115, LINC01116, LINC01117, LINC01121, LINC01124, LINC01126, LINC01128, LINC01132, LINC01134, LINC01139, LINC01140, LINC01143, LINC01144, LINC01145,
LINC01148, LINC01149, LINC01152, LINC01159, LINC01162, LINC01163, LINC01168, LINC01169, LINC01176, LINC01177, LINC01179, LINC01191, LINC01192, LINC01194, LINC01198, LINC01201, LINC01204, LINC01205, LINC01206, LINC01210, LINC01215, LINC01221, LINC01224, LINC01227, LINC01228,
LINC01229, LINC01231, LINC01233, LINC01234, LINC01235, LINC01250, LINC01252, LINC01254, LINC01255, LINC01257, LINC01258, LINC01259, LINC01260, LINC01262, LINC01264, LINC01266, LINC01270, LINC01271, LINC01273, LINC01275, LINC01276, LINC01278, LINC01280, LINC01281, LINC01283,
LINC01285, LINC01291, LINC01298, LINC01300, LINC01303, LINC01305, LINC01315, LINC01322, LINC01331, LINC01332, LINC01336, LINC01337, LINC01339, LINC01342, LINC01347, LINC01348, LINC01350, LINC01352, LINC01353, LINC01354, LINC01356, LINC01359, LINC01361, LINC01366, LINC01376,
LINC01381, LINC01391, LINC01392, LINC01393, LINC01395, LINC01396, LINC01398, LINC01399, LINC01402, LINC01409, LINC01410, LINC01411, LINC01413, LINC01416, LINC01419, LINC01426, LINC01427, LINC01431, LINC01433, LINC01435, LINC01436, LINC01446, LINC01447, LINC01448, LINC01449,
LINC01451, LINC01455, LINC01460, LINC01465, LINC01467, LINC01471, LINC01480, LINC01482, LINC01483, LINC01484, LINC01485, LINC01487, LINC01494, LINC01497, LINC01498, LINC01500, LINC01502, LINC01503, LINC01504, LINC01506, LINC01508, LINC01511, LINC01513, LINC01516, LINC01523,
LINC01524, LINC01525, LINC01526, LINC01535, LINC01537, LINC01538, LINC01541, LINC01547, LINC01549, LINC01550, LINC01551, LINC01553, LINC01554, LINC01558, LINC01559, LINC01562, LINC01563, LINC01564, LINC01565, LINC01566, LINC01567, LINC01569, LINC01572, LINC01574, LINC01581,
LINC01582, LINC01583, LINC01584, LINC01585, LINC01586, LINC01589, LINC01591, LINC01600, LINC01602, LINC01603, LINC01605, LINC01606, LINC01607, LINC01609, LINC01612, LINC01619, LINC01623, LINC01625, LINC01629, LINC01630, LINC01635, LINC01637, LINC01638, LINC01639, LINC01641,
LINC01648, LINC01654, LINC01656, LINC01664, LINC01665, LINC01667, LINC01668, LINC01671, LINC01679, LINC01684, LINC01686, LINC01687, LINC01692, LINC01694, LINC01697, LINC01699, LINC01703, LINC01707, LINC01716, LINC01717, LINC01730, LINC01732, LINC01736, LINC01737, LINC01738,
LINC01742, LINC01748, LINC01750, LINC01757, LINC01758, LINC01762, LINC01770, LINC01772, LINC01775, LINC01777, LINC01778, LINC01779, LINC01780, LINC01783, LINC01788, LINC01794, LINC01797, LINC01800, LINC01805, LINC01806, LINC01807, LINC01808, LINC01809, LINC01812, LINC01815,
LINC01816, LINC01818, LINC01819, LINC01820, LINC01823, LINC01824, LINC01825, LINC01826, LINC01827, LINC01829, LINC01831, LINC01833, LINC01840, LINC01843, LINC01844, LINC01847, LINC01849, LINC01852, LINC01856, LINC01864, LINC01870, LINC01871, LINC01872, LINC01874, LINC01875,
LINC01878, LINC01888, LINC01890, LINC01891, LINC01895, LINC01902, LINC01907, LINC01909, LINC01910, LINC01914, LINC01915, LINC01922, LINC01923, LINC01925, LINC01926, LINC01929, LINC01931, LINC01932, LINC01943, LINC01944, LINC01946, LINC01947, LINC01950, LINC01951, LINC01954,
LINC01956, LINC01957, LINC01960, LINC01961, LINC01962, LINC01963, LINC01968, LINC01970, LINC01972, LINC01973, LINC01978, LINC01979, LINC01980, LINC01985, LINC01988, LINC01990, LINC01993, LINC02003, LINC02008, LINC02011, LINC02013, LINC02014, LINC02015, LINC02016, LINC02018,
LINC02026, LINC02028, LINC02029, LINC02032, LINC02035, LINC02037, LINC02043, LINC02044, LINC02047, LINC02052, LINC02054, LINC02055, LINC02064, LINC02067, LINC02068, LINC02069, LINC02072, LINC02074, LINC02078, LINC02083, LINC02090, LINC02093, LINC02096, LINC02098, LINC02099,
LINC02104, LINC02105, LINC02107, LINC02108, LINC02112, LINC02122, LINC02125, LINC02128, LINC02130, LINC02139, LINC02140, LINC02142, LINC02145, LINC02153, LINC02159, LINC02160, LINC02166, LINC02167, LINC02168, LINC02171, LINC02172, LINC02174, LINC02175, LINC02179, LINC02181,
LINC02193, LINC02199, LINC02202, LINC02204, LINC02205, LINC02209, LINC02210, LINC02210-CRHR1, LINC02212, LINC02213, LINC02215, LINC02218, LINC02221, LINC02223, LINC02226, LINC02236, LINC02241, LINC02245, LINC02251, LINC02256, LINC02257, LINC02259, LINC02260, LINC02263, LINC02264,
LINC02265, LINC02268, LINC02271, LINC02273, LINC02274, LINC02276, LINC02280, LINC02281, LINC02282, LINC02284, LINC02285, LINC02288, LINC02289, LINC02303, LINC02304, LINC02307, LINC02312, LINC02314, LINC02321, LINC02323, LINC02324, LINC02325, LINC02328, LINC02339, LINC02343,
LINC02346, LINC02347, LINC02348, LINC02351, LINC02352, LINC02356, LINC02358, LINC02361, LINC02363, LINC02366, LINC02367, LINC02369, LINC02371, LINC02372, LINC02377, LINC02381, LINC02391, LINC02392, LINC02395, LINC02396, LINC02401, LINC02402, LINC02404, LINC02410, LINC02418,
LINC02423, LINC02425, LINC02426, LINC02429, LINC02431, LINC02432, LINC02439, LINC02453, LINC02454, LINC02458, LINC02461, LINC02470, LINC02480, LINC02481, LINC02482, LINC02483, LINC02498, LINC02504, LINC02506, LINC02517, LINC02518, LINC02519, LINC02521, LINC02522, LINC02525,
LINC02526, LINC02530, LINC02532, LINC02534, LINC02535, LINC02537, LINC02539, LINC02540, LINC02541, LINC02550, LINC02552, LINC02560, LINC02569, LINC02572, LINC02576, LINC02577, LINC02579, LINC02583, LINC02590, LINC02593, LINC02594, LINC02596, LINC02607, LINC02608, LINC02609,
LINC02610, LINC02611, LINC02613, LINC02614, LINC02615, LINC02619, LINC02620, LINC02621, LINC02623, LINC02626, LINC02632, LINC02633, LINC02639, LINC02641, LINC02642, LINC02643, LINC02644, LINC02648, LINC02649, LINC02652, LINC02653, LINC02658, LINC02659, LINC02662, LINC02665

Factor: RUNX1 (RUNX family transcription factor 1)
